Organism: Homo sapiens
Source: Enrichr library DGIdb Drug Targets 2024
Set type: protein targets of a drug or compound
Resource: https://dgidb.org/

Genes (17):
ADH1A, BAX, CD40, CXCL12, CYP2E1, DCK, IKZF1, MPO, NFE2L2, PIK3CG, POLA1, RRM1, SLC22A12, SLC29A1, SMAD3, SULT2B1, XIAP

Gene list: FLUDARABINE
